# decreased circulating interleukin-1 alpha level

Organism: Mus musculus
Source: Mouse Genome Informatics, Mammalian Phenotype annotations of single-gene genotypes

reduction in the amount in the blood of an interleukin-1 subtype that occurs as a membrane-bound pro-protein form that is cleaved by proteases to form a secreted mature form; both membrane-bound and secreted forms of interleukin-1alpha are biologically active

Genes whose perturbation gives this phenotype (7):
- Il1a (interleukin 1 alpha): Il1a<tm1Yiw>/Il1a<tm1Yiw> PMID:9565638
- Il22 (interleukin 22): Il22<tm1.1Lex>/Il22<tm1.1Lex> PMID:22038916
- Slc6a14 (solute carrier family 6 (neurotransmitter transporter), member 14): Slc6a14<tm1Gana>/Slc6a14<tm1Gana> PMID:26173258
- Tnf (tumor necrosis factor): Tnf<tm1Sek>/Tnf<tm1Sek> PMID:9426403
- fpw: fpw/fpw PMID:19513787
- Mmp25 (matrix metallopeptidase 25): Mmp25<Gt(IST14198E10)Tigm>/Mmp25<Gt(IST14198E10)Tigm> PMID:27259858
- Casp4 (caspase 4, apoptosis-related cysteine peptidase): Casp4<tm1Yuan>/Casp4<tm1Yuan> PMID:9491891; Casp4<tm1.1Vmd>/Casp4<tm1.1Vmd> PMID:22002608

Identifier: MP:0008639
Synonyms: decreased circulating haematopoietin-1 level; decreased circulating hematopoietin-1 level; decreased circulating IL-1a level; decreased circulating IL-1alpha level; decreased circulating IL1 alpha level; decreased circulating IL1a level
Parent terms: is a decreased circulating interleukin-1 level; is a abnormal circulating interleukin-1 alpha level
